# fluocinonide

Organism: Homo sapiens
Source: DSigDB
Evidence: approved drug, PubChem bioassay activity

Targets (4):
- AR (androgen receptor): Potency 0.0032 uM
- DRD1 (dopamine receptor D1)
- NR3C1 (nuclear receptor subfamily 3 group C member 1): IC50 0.00526 uM; Potency 0.0064 uM; Ratio Potency (uM) 0.00695572 uM
- WEE1 (WEE1 G2 checkpoint kinase)
